# PAICS

Organism: Homo sapiens
Source: miEAA, NPInter precursor

microRNAs (2):
- hsa-mir-320a
- hsa-mir-32
